# JHH-2

Organism: Homo sapiens
Source: Enrichr library DepMap CRISPR GeneDependency CellLines 2023
Set type: genes whose CRISPR knockout reduces the fitness of a cancer cell line
Resource: https://depmap.org/

Genes (216):
ADRM1 ADSS2 AGAP2 ALG5 ALG6 ALG8 AMY2A APH1A ARHGAP11A ARHGAP27 ARHGEF5 ARPC2 ASCC3 ASNS ASS1 ATP13A1 ATXN10 B3GAT3 BMP8B BRMS1 C3orf38 C9orf78 CA5A CACNB3 CCNB1IP1
CD3D CDC25B CDH24 CDIN1 CDK6 CEPT1 CHD8 CNOT7 COG2 COIL CPAMD8 CSDE1 CSH2 CTDNEP1 CXCL2 DAP DDA1 DICER1 DOCK5 DOLK DPM1 DPM2 DROSHA DUXA DYNC1LI2
EAF1 EEF1D EEFSEC EFNA3 EIF2AK4 ELMO2 ELOF1 ENPP7 EPS8L3 EXOC8 EXTL2 EXTL3 FAAH FAF2 FAM91A1 FERMT2 FGFR1 FGFR1OP2 FOSL1 FOXK1 FOXM1 GATAD2A GCN1 GGNBP2 GIT1
GMNN GOLGA6D GOLGA6L6 GOLGA8N GOLGA8R GOT2 H1-2 H2AC25 H2AC8 H3C4 H4C5 HAP1 HCFC1R1 HECTD1 HEXIM1 HNRNPA1 HNRNPA1L2 HSBP1 HSF1 ILK IQCF3 ISCA1 ITGAV ITGB5 JAG1
KAT7 KCNJ9 KIF22 KPNA2 LEMD2 LENG8 LGALS9B LLPH LPCAT3 LRRC37A2 MAPRE1 MARK2 MED7 MPI MPP2 MRPS15 MRPS25 MT1G MYBPHL NCKAP1 NDE1 NFKBIE NFRKB NGLY1 NIPBL
NME2 NPM3 NR2C2AP NUP58 NUTM2A OR10A4 OR1E2 OR4C46 OR4K1 OR4N2 OR51I2 OST4 PC PCNX3 PDCD5 PDCL3 PDK2 PDS5A PIK3R4 POM121 POTEH POU2F1 PPCS PSTK PTBP1
PTK2 RAB10 RAB7A RBM10 RBSN RHPN1 RMND5A RPL41 SEPHS2 SEPSECS SFTA2 SGCA SHLD2 SLC25A42 SLC2A1 SLC35B2 SLIRP SOWAHC SPAG5 SRC SRRM2 SSX5 STAMBP STAT5A STEAP2
STXBP3 SVBP TACC3 TBK1 TEAD3 TGFBRAP1 TIPRL TMSB10 TOR2A TRAPPC13 TRAPPC2L TRIP13 TRIT1 TSC22D2 TSEN34 TUBA1A TWF1 TXNDC17 TXNDC9 UBA5 UBA6 UBE2H UBE2S UBE4B UFC1
UFL1 UFM1 UNC50 UXS1 VCL VEZT VPS36 VPS54 WDR26 WWTR1 XAGE3 XYLT2 ZBTB7A ZC3H13 ZNF486 ZNF91
